Overgrowth Syndrome
Homo sapiens, Enrichr library DisGeNET

Set type: genes associated with a disease
Resource: https://www.disgenet.org

Genes (17):
NSD1, RNF125, IGF2, GPC3, CDKN1C, NSD3, H19, DICER1, KCNQ1OT1, RSS, C9orf72, FGFR3, DNMT3A, PDGFRB, HTC2, CD44, RNF135
